Disease: methemoglobinemia and ambiguous genitalia
Species: Saccharomyces cerevisiae S288C
Database: Alliance of Genome Resources disease annotations
Description: A disorder of sexual development characterized by severely reduced 17,20-lyase activity of CYP17A1, sex steroid deficiency with no deficiency in glucocorticoid and mineralocorticoid reserves, absent or disturbed pubertal development, and mild to severe methemoglobinemia that has material basis in homozygous or compound heterozygous mutation in the CYB5A gene on chromosome 18q22.3.
Identifier: DOID:0112316
Synonyms: CYB5A-related condition; METAG; methemoglobinemia due to deficiency of cytochrome B5; methemoglobinemia type IV; pure isolated 17,20-lyase deficiency
Parent terms: is a autosomal recessive disease; is a methemoglobinemia; is a disorder of sexual development
Evidence codes: IEA electronic annotation

Associated genes (1):
- CYB5 (Cyb5p): implicated via orthology, IEA based on CYB5A (Hsa)
